Organism: Mus musculus
Source: Gene Ontology annotations
Aspect: biological process
Evidence codes: IDA direct assay; IEA electronic annotation; IMP mutant phenotype; ISO sequence orthology

Genes annotated directly (3):
- Rftn1 (raftlin lipid raft linker 1): involved in, IMP PMID:19414744
- Zdhhc2 (zinc finger, DHHC domain containing 2): involved in, IMP (part of synapse assembly) PMID:25589740; IEA; ISO
- Cyp46a1 (cytochrome P450, family 46, subfamily a, polypeptide 1): acts upstream of negative effect, IDA (occurs in membrane; occurs in astrocyte; has input Slc1a2) PMID:20193040

Further genes annotated to more specific terms (9):
- Cd24a (CD24a antigen)
- Flot2 (flotillin 2)
- Tsc2 (TSC complex subunit 2)
- Negr1 (neuronal growth regulator 1)
- Reep2 (receptor accessory protein 2)
- Umod (uromodulin)
- Clip1 (CAP-GLY domain containing linker protein 1)
- Myadm (myeloid-associated differentiation marker)
- L1cam (L1 cell adhesion molecule)

GO term: protein localization to membrane raft
A process in which a protein is transported to, or maintained in, a location within a membrane raft.
Identifier: GO:1903044
Synonyms: protein localisation in membrane raft; protein localisation to membrane raft; protein localization in membrane raft
Parent terms: is a protein localization to membrane
Child terms with annotated genes: protein transport into membrane raft (6); protein localization to plasma membrane raft (7)
